Organism: Homo sapiens
Source: miEAA, NPInter precursor

microRNAs (2):
- hsa-mir-216b
- hsa-mir-98

microRNA set: RAB12
